# protein-containing complex disassembly

Organism: Macaca mulatta
Source: Gene Ontology annotations
Aspect: biological process
Evidence codes: IEA electronic annotation

The disaggregation of a protein-containing macromolecular complex into its constituent components.

Genes annotated directly: involved in, IEA (4):
VPS4A SMAD7 SNTB2 VPS4B

Further genes annotated to more specific terms (116):
A0A1D5QK65, A0A5F7ZF74, A0A5F8A6J7, A0A5K1VB26, ABCE1, ATAD2, ATAD2B, ATG12, ATG14, ATP2A2, ATP6V0A1, ATP6V0A2, ATP6V0A4, BECN1, CCSAP, CFL1, CFL2, CHMP1B, CHMP2A, CHMP2B, CHMP3, CHMP4A, CHMP4B, CHMP4C, CHMP5,
CHMP6, CHMP7, DNAJC17, DNAJC6, DSTN, DYRK3, ETF1, F6TSW2, F7C0Z6, F7HI62, FAF2, FIGNL1, FIRRM, GABARAP, GABARAPL1, GABARAPL2, GAK, GRWD1, GSN, GSPT1, H2BC1, HEMK1, HSPA8, KATNB1, KIF18A,
KIF18B, KIF19, KIF24, KIF2A, KIF2B, KIF2C, KIF5B, LAMP2, LOC702827, LOC706710, LOC709412, MAP1LC3A, MAP1LC3B, MAP1LC3C, MFSD8, MICAL1, MICAL2, MICAL3, MPO, MRRF, MTRF1, MTRF1L, MTRFR, MYC, NAPA,
NAPB, NCKAP5, NCKAP5L, NSF, PEX14, PEX5, PIF1, PIK3C3, PIK3R4, PYM1, RUBCNL, SH3GL1, SNX14, SSRP1, STMN1, STMN2, STMN3, STMN4, STMND1, STX17, SUPT16H, TCIRG1, TECPR1, TFIP11, TLR9,
TM9SF1, TNP1, TRAF2, TRIM21, TWF1, UBQLN1, UVRAG, VAMP8, VCP, VIL1, VMP1, VPS16, VPS33A, VPS39, WDR1, ZFAND1

Identifier: GO:0032984
Synonyms: protein complex disassembly
Parent terms: is a cellular component disassembly; is a protein-containing complex organization
Child terms with annotated genes: protein-DNA-RNA complex disassembly (1); translational termination (10); protein-DNA complex disassembly (11); protein-RNA complex disassembly (9); SNARE complex disassembly (3); protein import into peroxisome matrix, substrate release (2); protein depolymerization (28); vesicle uncoating (5); autophagosome maturation (47); exon-exon junction complex disassembly (1); beta-catenin destruction complex disassembly (1); ESCRT complex disassembly (1); TORC2 complex disassembly (1)
